# PANOBINOSTAT LACTATE

Organism: Homo sapiens
Source: DGIdb

Targets (11):
- HDAC9 (histone deacetylase 9): inhibitor; ChEMBL
- HDAC10 (histone deacetylase 10): inhibitor; ChEMBL
- HDAC2 (histone deacetylase 2): inhibitor; ChEMBL
- HDAC4 (histone deacetylase 4): inhibitor; ChEMBL
- HDAC5 (histone deacetylase 5): inhibitor; ChEMBL
- HDAC6 (histone deacetylase 6): inhibitor; ChEMBL
- HDAC8 (histone deacetylase 8): inhibitor; ChEMBL
- HDAC7 (histone deacetylase 7): inhibitor; ChEMBL
- HDAC11 (histone deacetylase 11): inhibitor; ChEMBL
- HDAC1 (histone deacetylase 1): inhibitor; ChEMBL
- HDAC3 (histone deacetylase 3): inhibitor; ChEMBL
